Transcription factor: TUT4 (terminal uridylyl transferase 4)
Species: Homo sapiens
Database: TransmiR v3, literature

Regulated microRNAs, direction not stated (1):
- hsa-let-7: PMID 22898984
